Cochlear nucleus, subpedunclular granular region
Mus musculus, Enrichr library Allen Brain Atlas

Set type: genes expressed above or below the brain average in a brain structure
Resource: http://www.brain-map.org/

Up-regulated or higher (301):
Cldn1 Eogt Zswim1 Lrrc32 Adck2 Tas2r146-ps1 Mtus1 Dennd10 Slc24a5 Col27a1 Plag1 Fam107a Id1 Esam Lrig3 Guca2a Dctd Fmn1 Clec4n Tcn2 Kctd8 Tll1 Aqp5 Adam30 Gsx2
Suv39h2 Slc16a7 Pik3c2a Rorc St7 Acy3 Tjp2 Trarg1 Armc7 Krt4 TP53BP2 Btg1 Ifne Gzma Synrg Pomc Zfp36l1 Gna14 Atp2a3 Grin2c Gprc5c Or52b4 Taf4b Pcdhgb7 Prss50
Cox4i2 Fzd9 Tmem154 Mreg Zic1 Tlx1 Haao C1ORF115 Lgals3 Nrm Vav3 Tbx10 ZNF616 Tfap4 Il6 Cpne3 Otx2 Stk17b Fitm2 S1pr3 Zic2 Bpifa2 Bpifb2 Igfbp2 Gng5
Adgrf2 LOC81691 Foxj1 Tsfm Wfdc1 Alpk2 Nipal4 Ldaf1 Ttll5 Arid5a Casq2 Ndp Kcnq4 Abhd16b Folr1 Efnb1 Lpp Styk1 C12ORF71 Cep70 Tor3a Boc Notch3 Hp Neurod1
Smc1b Whrn Prmt3 Ppp1r27 Unc119b Chd7 Ccdc14 Gosr1 Spatc1 Rai2 Cntfr Grxcr2 Corin Ackr5 Vwa5b1 Asb11 Aadacl4 Trpv4 Grin2d Eef1akmt2 Pkhd1 Zfp521 Muc6 Cep295nl Mr1
Tmem120b Elf2 Ephx1 Psd2 Lep Cox15 Cd300lb Cdh3 Agr2 Tmprss7 Lrrc8a Otop2 Rasl12 Fgf20 Unc5cl Rbm39 C17ORF64 Mex3a Pgpep1 Tesmin Fignl1 Tdrd9 CYP4F12 Prap1 Slmap
Neurog2 Morc1 Ggh Mmp24 Mafb Ppp3r2 Alkbh4 Ankrd22 Col9a3 ZNF175 Mrpl1 Atad2b Tex13a Pbxip1 Gbp2 CXORF65 Tmem190 Serpinb9 Adgrg4 Ca7 Emx2 Cnksr3 Sspo Cdc37 Or52h1
ZNF627 Ace Taf5 C11ORF63 Vwa3a ACSM2A Stxbp3 Chst14 Ca9 Vwc2 Cxcr5 Pus3 Gnat3 Svep1 Anxa9 Sox6 Ezr Wfdc2 Ccdc157 Syce1 Slc2a10 Rtl4 Sprr3 Clec16a Cd164
Rilp Lpxn Elovl2 Asb2 Pcolce Trpm3 Ston1 Wls Cyp20a1 Fbxl9 Ggps1 Sostdc1 Pcgf1 Ccdc117 LOC100507656 Abca4 Ptger4 Nfe2 Tmem186 Gldn Ngfr P2ry13 Bnc2 Chn2 Or2ag1
Cd28 Cysltr1 Or6a2 Itgb8 Slc22a4 Cdh15 Fam117a Gng13 Slc25a31 Pold4 Fcer1a Faf1 Xkr8 Ccdc85a Cdh17 C19ORF24 Or51s1 Tek Saxo2 Edar Ccdc63 Ube2d2a Sdr9c7 Pla2g6 Sh2d4b
Oit3 C8b Otog Slc46a2 Mnat1 Tssc4 Nol10 Pcp2 Stard13 Lcorl Cldn2 Zfp687 Cryba2 C2ORF40 Myh14 KIAA0247 Serpina7 Gja5 Steap4 Wdr54 Wdr86 Pggt1b Gsx1 Fzd4 Notch2
Lrat Ppp1r3d Wdr36 Jpt2 Zfp488 Jmjd8 Wdsub1 Ghrl Pex10 Pygm Dipk1c Or51b6 Ccdc126 Ms4a3 B3gnt7 Pou2f3 Grid2 Epn3 Usp37 Col8a1 Arhgef12 Chrna9 Slc16a9 Mpp7 Paqr4
Astn2

Down-regulated or lower (300):
Cntn6, Ngb, Sntg2, Hnrnpab, Edn2, Selp, Brd1, Hap1, N4bp1, Cacna2d1, Fgf23, Arvcf, Donson, Ptbp2, Ift172, Ptpro, Cspg5, Olfm2, Cacng4, Srek1, Alcam, Ralyl, Liph, Prmt1, Cpne6,
Ptp4a1, Gpr55, Slc24a3, Ptprg, Rpl27a, Ttc7, Psme1, Usp21, Csmd3, Rbbp9, Wrnip1, Brd3, L1cam, Zdhhc22, Pcdh19, Snapc1, Zfyve16, Cnpy3, Cacna1h, Pym1, Sgsm2, Cdh8, Trerf1, Atg9b, Mid2,
Spen, Cdk4, Rps6kl1, Lta4h, Phka1, Il17d, Pnlip, Pitx1, L3mbtl1, Rpl35a, Slc1a4, Rerg, Dnaaf5, Vps35, Nudcd1, Lyrm4, Mttp, Tmem238, Kctd4, Fbxo10, Psma5, Adgra1, Usp33, Stard4, Nfrkb,
Megf8, Hdgfl3, Fbxo25, Ube2r2, Timcc, Pja2, Zfp1, Jpt1, Casp6, Agl, Ostm1, Fxyd6, Susd2, Ly6h, Dpysl5, Lmod3, Jund, Sh3glb2, Pcdha7, Rps6ka4, Vstm2b, Zfp74, Sox11, Mboat7, Dlk2,
Mrps5, Grb2, Npy2r, Txndc17, Grin3a, Spred3, Kidins220, Tmem79, Plpp2, Ube2q2, Smarca1, Entpd8, B3GNT1, Vgf, Snapc2, Nectin2, Washc3, Pdcl2, Prdm6, C19ORF53, Ankrd46, Slc25a12, Mest, C11ORF73, Asb4,
Anapc7, Gstz1, Stau2, Slc1a5, Myl12b, Aff4, Mageb16, Gk2, Pkia, Htt, Gnl2, Wdr72, Gdf15, Palm3, Lrtm2, Tfe3, Bmper, Tnfrsf13c, Lhfpl4, Evl, P4htm, Akap11, Rpl10, Pcnp, Use1,
Lrrc7, Rnpep, Lbx1, Gps1, Pias2, C10ORF2, Dcp1b, Rab3gap1, Rab40b, Fubp3, Pcsk7, Atp6ap1, Kctd16, Phlpp2, Ica1l, Dio3, Asb7, Sntg1, Creld2, Scn3b, Pgrmc1, Pkd1l1, Cr1l, Mrpl50, Ostc,
Trub2, Ylpm1, Hjv, Mcfd2, Ptov1, Rtl1, Rxfp3, Tapbp, Trp53bp1, Cul4b, Fbxl2, Htatip2, Pacs1, Klhl14, Mlc1, Erp44, Gjb3, Crhbp, Dbn1, Npb, Rasgrf2, Arhgef10l, Cer1, Blcap, Oscp1,
Stx12, Cox19, Clspn, St8sia3, Tacr1, Wdr6, Cacna1b, Rab2a, Gdf3, Cdh13, Akt1s1, Nfatc2, Fuca1, Sdf4, Gpm6a, Fat3, Galnt2, Fscn1, Hdgfl2, Clcnkb, Arnt2, Helt, Tcerg1l, Sim2, Dusp7,
Tmem50a, Keap1, Rps11, Xkr9, Psd, Prrc2b, Fbxw11, Arid3b, Tmeff2, Nptx2, Srebf2, Pcdh17, Pdpk1, Vapa, Znrf4, Grid1, Or4k5, Hspa2, Ogfod1, Slc7a4, Col6a2, Stx1a, Meox2, Spock3, Ppp2r1a,
Slfn5, Lrrc15, Ucn3, Robo1, Fam76a, Rpl21, Agbl1, Gng4, S100pbp, Dmwd, Cd80, Tafa5, Fam120c, Stard3nl, Rgs2, Nsf, Samd11, Golga5, Fcgbp, Spmap2, Cdh10, Bcl2, Shisa9, Ehd2, Chfr,
Tnfrsf11a, Trnt1, Adh4, Ephb6, Isyna1, Angptl3, Prkcsh, Arl16, Tmem179, ZNF483, Prpf18, Thoc3, Nipal3, Ppm1n, Wac, Adhfe1, Sez6l, Rpl5, Zfp628, Lrrc3c, Kcnh6, Zfp57, Agtrap, Creg2, Pafah1b2
